melanocortin receptor binding
Macaca mulatta, Gene Ontology annotations

Binding to a melanocortin receptor.

Identifier: GO:0031779
Parent terms: is a neuropeptide receptor binding
Child terms with annotated genes: corticotropin hormone receptor binding (1); type 3 melanocortin receptor binding (2); type 4 melanocortin receptor binding (2); type 5 melanocortin receptor binding (1); type 1 melanocortin receptor binding (3)
Aspect: molecular function
Evidence codes: IBA biological aspect of ancestor; IEA electronic annotation

Genes annotated directly (1):
- ASIP (agouti signaling protein): enables, IBA; IEA

Further genes annotated to more specific terms (2):
AGRP, MRAP
